activin receptor activity type I
Homo sapiens, miEAA, miRPathDB GO Molecular function mature

microRNAs (1):
hsa-miR-4699-3p
